Organism: Homo sapiens
Source: Harmonizome dataset GO Molecular Function Annotations 2025
Set type: molecular function
Association: gene-molecular function associations from curated gene annotations
Measurement: association by literature curation

Genes (14):
- FOS (Fos proto-oncogene, AP-1 transcription factor subunit)
- GTF2A1 (general transcription factor IIA subunit 1)
- GTF2B (general transcription factor IIB)
- H2AZ1 (H2A.Z variant histone 1)
- H3-3B (H3.3 histone B)
- HDAC1 (histone deacetylase 1)
- POU2F1 (POU class 2 homeobox 1)
- RELA (RELA proto-oncogene, NF-kB subunit)
- RFX7 (regulatory factor X7)
- RUVBL2 (RuvB like AAA ATPase 2)
- STAT1 (signal transducer and activator of transcription 1)
- TAF1 (TATA-box binding protein associated factor 1)
- TBP (TATA-box binding protein)
- TBPL1 (TATA-box binding protein like 1)

Set: RNA polymerase II core promoter sequence-specific DNA binding
Interacting selectively and non-covalently with the regulatory region composed of the transcription start site and binding sites for transcription factors of the RNA polymerase II basal transcription machinery. (Gene Ontology, GO_0000979)
Link: http://amigo.geneontology.org/amigo/term/GO:0000979
